Gene set: Top 500 up genes for SARS-CoV-2 infection in Rhesus macaques at Group 2 dose in PBMCs at 7 DPI from GSE156701
Species: Homo sapiens
Database: Enrichr library COVID-19 Related Gene Sets 2021
Study: GSE156701
Set type: gene sets from coronavirus studies: infection signatures, host interactors and screen hits
Resource: https://maayanlab.cloud/covid19/

Genes (461):
AACS, AAGAB, ABCA5, ABCB8, ACACA, ACADS, ACLY, ACSL3, ACTL6A, AGAP1, AHCY, AIDA, AKAP8, ANAPC15, ANKRD24, ANLN, ANP32E, APOBEC3A, ARHGEF16, ARHGEF39, ARRDC3, ARV1, ASCC1, ASPM, ATAD2,
ATAD5, AUNIP, AURKA, AURKB, BHLHA15, BIRC5, BMS1, BNIP1, BOLA3, BRCA2, BRCC3, BUB1, BUB1B, CACNB2, CCDC18, CCDC25, CCDC82, CCNA2, CCNB1, CCNB2, CCNE1, CCNE2, CCR5, CD2, CD28,
CD3D, CD40LG, CD8A, CDC20, CDC25C, CDC27, CDC6, CDCA2, CDCA3, CDCA5, CDCA7, CDCA8, CDK1, CDK5RAP1, CDKN3, CDON, CDT1, CENPA, CENPF, CENPM, CENPW, CEP128, CEP152, CEP250, CEP41,
CEP55, CGA, CHAF1A, CHEK1, CHEK2, CKAP2, CKAP2L, CLIP4, CLSPN, CMSS1, CNTLN, COMTD1, COQ7, CORIN, CORO2A, CRTAM, CTLA4, CTPS1, CTSG, CX3CR1, CXCR3, CYP51A1, DDB1, DDX1, DDX39A,
DEFA3, DEFB1, DENND2D, DENND4C, DEPDC1, DEPDC1B, DHCR24, DHFR, DHX15, DIAPH2, DIAPH3, DIP2C, DLGAP5, DMXL2, DNAJC13, DNMT1, DOCK10, DPY19L4, DRC10, DSCC1, DSN1, DTL, DTYMK, DUSP4, E2F1,
E2F2, E2F6, E2F7, E2F8, ECI2, EIF2B1, EIF2B2, EIF3I, ELANE, ELP4, ENOSF1, ENTREP3, EPB41L2, EPS8, ERCC6L, ESCO2, ESPL1, EVPL, EWSR1, EXD2, EXO1, EXOG, EXOSC9, EZH2, FABP5,
FAHD1, FAM114A2, FAM185A, FAM216B, FAR1, FBXO40, FBXO5, FDFT1, FDPS, FEN1, FGFBP2, FITM2, FOXP3, FSD1L, FUBP1, FUCA2, FUS, FYN, G0S2, GABBR1, GALE, GALK2, GALT, GBP3, GFM1,
GIMAP7, GIMAP8, GINS1, GINS2, GMNN, GPC1, GPRASP1, GPSM2, GSTCD, GTF2E1, GTSE1, GZMA, GZMB, HDAC3, HHAT, HJURP, HMGA1, HMGB2, HMGB3, HMGN2, HMMR, HNRNPA3, HOOK2, HP, HTATSF1,
HTR2B, ICAM1, ICOS, IDH3A, IDI2, IDUA, IFI27, IGFBPL1, IL12RB2, IL18RAP, IL2RA, IMMT, INA, IPO7, IQCE, ITGA6, KCNK1, KCNMA1, KCNRG, KCTD3, KIF11, KIF14, KIF15, KIF18B, KIF20A,
KIF23, KIF2C, KIF3B, KIFC1, KLHDC7B, KTN1, L2HGDH, LANCL1, LCK, LIN9, LRP5, LRP8, LRPPRC, LRRC45, LTF, MAD2L1, MAGOHB, MAPK7, MATN2, MB, MCM10, MCM2, MCM3, MCM4, MCM5,
MCM6, MCM8, MKI67, MND1, MNT, MOCOS, MOV10, MPO, MR1, MRPL3, MRPL9, MTA2, MTFR2, MTOR, MYBL2, MYCBP, MYL6B, NAA15, NCAPD2, NCAPD3, NCAPG, NCAPG2, NDC80, NEB, NEK2,
NEU3, NLE1, NOL11, NT5DC2, NUCKS1, NUDCD1, NUF2, NUP107, NUP37, NUP93, NUSAP1, OAS1, OIP5, OLFM4, OPTN, ORC1, ORC5, OSR2, PARPBP, PBK, PBX4, PCTP, PDK1, PDS5B, PEX3,
PFKP, PGRMC1, PHB2, PHF7, PHYHD1, PIF1, PLK1, PLK4, PLRG1, PLXNA2, PNPT1, POC1A, POLA1, POLD2, POLE, POLE2, POLQ, POLR3A, POLR3B, PON2, PORCN, PPA1, PRC1, PREPL, PRG2,
PRG3, PROSER1, PSAT1, PSMC2, PSMD14, PTP4A1, PTPN11, PTPN7, PTTG1, PUS1, PUS7, RAB39B, RAB3GAP1, RAB3GAP2, RAB9B, RABGGTB, RACGAP1, RAD51, RAD51AP1, RBM6, RCN1, RFC1, RFC3, RFC5, RFX3,
RHEBL1, RIN1, RNASEH2A, ROR2, RRM1, RRM2, RRP9, SACK1D, SCAPER, SCO1, SDAD1, SDC3, SEC23B, SEC61A2, SERPINB9, SFXN3, SH2D1A, SH2D2A, SH2D3A, SH3RF2, SIRPG, SIRT4, SKA1, SKA3, SLAMF1,
SLAMF7, SLC25A15, SLC25A45, SLC26A2, SLC29A1, SLC2A10, SLC38A9, SLC41A1, SLC43A3, SLCO4C1, SLFN5, SMC2, SMC3, SMC4, SMPD1, SNRPA, SNRPA1, SNRPF, SORBS1, SPAG5, SPC24, SPC25, SPDL1, SPTLC1, SRSF2,
SRSF5, SSRP1, ST7, STIL, STK39, STMN1, STRA6, SUCLA2, SYNRG, TAF2, TAF4B, TFDP1, THEMIS, THOC3, TIAM1, TIMM23, TK1, TMEM117, TMEM165, TMEM209, TMEM213, TOP2A, TOPBP1, TPP2, TPX2,
TRIP13, TRMT6, TRNAU1AP, TTC28, TTF2, TTK, TUBA1C, TYMS, UBE2C, UBE2T, UHRF1, UQCRC2, USP44, USP45, UTRN, VAMP1, VTA1, VWA5A, VWA8, WDR18, WDR7, WDR90, XPNPEP1, XPO1, ZBTB16,
ZC4H2, ZDHHC16, ZFAND1, ZNF182, ZNF311, ZNF367, ZNF441, ZNHIT6, ZW10, ZWILCH, ZWINT
